Disease: combined oxidative phosphorylation deficiency 23
Species: Caenorhabditis elegans
Database: Alliance of Genome Resources disease annotations
Description: A combined oxidative phosphorylation deficiency characterized by early childhood onset of hypertrophic cardiomyopathy and/or neurologic symptoms, including hypotonia and delayed psychomotor development that has material basis in homozygous or compound heterozygous mutation in the GTPBP3 gene on chromosome 19p13.11.
Identifier: DOID:0111500
Synonyms: COMBINED OXIDATIVE PHOSPHORYLATION DEFECT TYPE 23; COXPD23; GTPBP3-related condition; GTPBP3-RELATED DISORDERS
Parent terms: is a autosomal recessive disease; is a combined oxidative phosphorylation deficiency
Evidence codes: IEA electronic annotation

Associated genes (1):
- mtcu-1 (TrmE-type G domain-containing protein): implicated via orthology, IEA based on GTPBP3 (Hsa)
